# Agraphia

Organism: Homo sapiens
Source: Harmonizome dataset DISEASES Text-mining Gene-Disease Association Evidence Scores 2025
Set type: disease
Association: gene-disease associations from automated text-mining of biomedical literature
Measurement: association by text-mining

Genes (34):
TARDBP, MAPT, GRN, VCP, PRNP, PSEN2, C9orf72, APOE, LGI2, MBP, PSEN1, APP, CHMP2B, ACHE, PNMA2, MOG, SLC6A3, SNCA, PGPEP1, BCHE, RCVRN, EIF4EBP2, ZIC4, ZNF142, CRP,
ANKRD10, ZNF438, PAGE2, UBE4A, CBLN3, NEFL, FOXP2, ZC2HC1A, AP4M1
